Gene list: Mycobacterium avium-intracellulare Infection
Species: Homo sapiens
Database: Enrichr library DisGeNET
Set type: genes associated with a disease
Resource: https://www.disgenet.org

Genes (16):
- TNFSF4 (TNF superfamily member 4)
- RBM45 (RNA binding motif protein 45)
- HLA-DRB1 (major histocompatibility complex, class II, DR beta 1)
- MT1JP (metallothionein 1J, pseudogene)
- NCAPG2 (non-SMC condensin II complex subunit G2)
- CD70 (CD70 molecule)
- TNFSF9 (TNF superfamily member 9)
- SLC11A1 (solute carrier family 11 member 1)
- IFNA1 (interferon alpha 1)
- TNFRSF9 (TNF receptor superfamily member 9)
- CCR5 (C-C motif chemokine receptor 5)
- IFNA13 (interferon alpha 13)
- STAT4 (signal transducer and activator of transcription 4)
- TNFSF8 (TNF superfamily member 8)
- HSPD1 (heat shock protein family D (Hsp60) member 1)
- IL32 (interleukin 32)
